protein localization to nuclear inner membrane
Drosophila melanogaster, Gene Ontology annotations

A process in which a protein is transported to, or maintained in, a location within the nuclear inner membrane.

Identifier: GO:0036228
Parent terms: is a protein localization to membrane; is a protein localization to nuclear envelope
Aspect: biological process
Evidence codes: IBA biological aspect of ancestor; IMP mutant phenotype

Genes annotated directly (3):
- Nup154 (Nucleoporin 154kD): involved in, IMP PMID:22718353; IBA
- Nup54 (Nucleoporin 54kD): involved in, IBA
- Nup93-1 (Nucleoporin 93kD-1): involved in, IMP PMID:22718353
